positive regulation of lymphocyte mediated immunity
Macaca mulatta, Gene Ontology annotations

Any process that activates or increases the frequency, rate, or extent of lymphocyte mediated immunity.

Identifier: GO:0002708
Synonyms: up regulation of lymphocyte mediated immunity; up-regulation of lymphocyte mediated immunity; upregulation of lymphocyte mediated immunity
Parent terms: is a positive regulation of leukocyte mediated immunity; is a regulation of lymphocyte mediated immunity
Regulates: positively regulates lymphocyte mediated immunity
Child terms with annotated genes: positive regulation of T cell mediated immunity (60); positive regulation of B cell mediated immunity (20); positive regulation of natural killer cell mediated immunity (24)
Aspect: biological process
Evidence codes: IEA electronic annotation

Genes annotated directly (1):
- IL12B (interleukin 12B): involved in, IEA

Further genes annotated to more specific terms (93):
- A0A5F7Z919
- A0A5F8A6E2
- A0A5F8AGU7
- AP1G1 (adaptor related protein complex 1 subunit gamma 1)
- AZGP1 (alpha-2-glycoprotein 1, zinc-binding)
- B2M (beta-2-microglobulin)
- CADM1 (cell adhesion molecule 1)
- CD160 (CD160 molecule)
- CD1A (CD1a molecule)
- CD1B (CD1b molecule)
- CD1C (CD1c molecule)
- CD1D (CD1d molecule)
- CD1E (CD1e molecule)
- CD226 (CD226 molecule)
- CD7 (CD7 molecule)
- CD81 (CD81 molecule)
- CLNK (cytokine dependent hematopoietic cell linker)
- CRTAM (cytotoxic and regulatory T cell molecule)
- CYRIB (CYFIP related Rac1 interactor B)
- DENND1B (DENN domain containing 1B)
- F6S178
- FADD (Fas associated via death domain)
- FBXO38 (F-box protein 38)
- FZD5 (frizzled class receptor 5)
- H9H2Y6
- H9H333
- HMCES (5-hydroxymethylcytosine binding, ES cell specific)
- IL12A (interleukin 12A)
- IL18 (interleukin 18)
- IL18R1 (interleukin 18 receptor 1)
- IL1B (interleukin 1 beta)
- IL1R1 (interleukin 1 receptor type 1)
- IL21 (interleukin 21)
- IL23A (interleukin 23 subunit alpha)
- IL4 (interleukin 4)
- IL40 (interleukin 40)
- KLRC1 (killer cell lectin like receptor C1)
- KLRC2 (killer cell lectin like receptor C2)
- KLRD1 (killer cell lectin like receptor D1)
- KLRK1 (killer cell lectin like receptor K1)
- KMT5C (lysine methyltransferase 5C)
- LOC100426197 (class I histocompatibility antigen, Gogo-B*0101 alpha chain)
- LOC106995452 (saoe class I histocompatibility antigen, A alpha chain-like)
- LOC106998081 (UL-16 binding protein 5)
- LOC114678803
- LOC694076 (UL16-binding protein 6)
- LOC694135 (UL16-binding protein 3)
- LOC694341 (UL16-binding protein 1)
- LOC694372 (class I histocompatibility antigen, Gogo-B*0103 alpha chain-like)
- LOC694466 (UL16-binding protein 2)
- LOC694600 (UL16-binding protein 2)
- LOC714190 (poliovirus receptor homolog)
- LOC719702 (HLA class I histocompatibility antigen, B-46 alpha chain-like)
- LOC720132
- MAD2L2 (mitotic arrest deficient 2 like 2)
- MALT1 (MALT1 paracaspase)
- MAMU-A3 (major histocompatibility complex, class I, A)
- MAMU-DRA (major histocompatibility complex, class II, DR alpha)
- MAMU-E (major histocompatibility complex, class I, E)
- MAMU-F (major histocompatibility complex, class I, F)
- MAP3K7 (mitogen-activated protein kinase kinase kinase 7)
- MLH1 (mutL homolog 1)
- MR1 (major histocompatibility complex, class I-related)
- MSH2 (mutS homolog 2)
- NCR3 (natural cytotoxicity triggering receptor 3)
- NECTIN2 (nectin cell adhesion molecule 2)
- NLRP3 (NLR family pyrin domain containing 3)
- PAXIP1 (PAX interacting protein 1)
- PIK3C3 (phosphatidylinositol 3-kinase catalytic subunit type 3)
- PMS2 (PMS1 homolog 2, mismatch repair system component)
- PRKAA1 (protein kinase AMP-activated catalytic subunit alpha 1)
- PRKCZ (protein kinase C zeta)
- PVR (PVR cell adhesion molecule)
- RASGRP1 (RAS guanyl releasing protein 1)
- RASGRP4 (RAS guanyl releasing protein 4)
- RIF1 (replication timing regulatory factor 1)
- RSAD2 (radical S-adenosyl methionine domain containing 2)
- SHLD1 (shieldin complex subunit 1)
- SLAMF6 (SLAM family member 6)
- SLC22A13 (solute carrier family 22 member 13)
- STX7 (syntaxin 7)
- TBX21 (T-box transcription factor 21)
- TFRC (transferrin receptor)
- TGFB1 (transforming growth factor beta 1)
- TNFSF12 (TNF superfamily member 12)
- TNFSF13 (TNF superfamily member 13)
- TP53BP1 (tumor protein p53 binding protein 1)
- TRAF2 (TNF receptor associated factor 2)
- TRAF6 (TNF receptor associated factor 6)
- TREM2 (triggering receptor expressed on myeloid cells 2)
- YWHAG (tyrosine 3-monooxygenase/tryptophan 5-monooxygenase activation protein gamma)
- ZBTB1 (zinc finger and BTB domain containing 1)
- ZP3 (zona pellucida glycoprotein 3)
